Organism: Macaca mulatta
Source: Gene Ontology annotations
Aspect: biological process
Evidence codes: IEA electronic annotation; ISS sequence or structural similarity

Genes annotated directly (1):
- HMGA2 (high mobility group AT-hook 2): involved in, ISS

Genes annotated directly: involved in, IEA (8):
EPCAM, GJA1, HNRNPU, KDM1A, NR2E1, PTPRC, SOX11, TERT

Further genes annotated to more specific terms (8):
CCNE1, FERMT2, KAT7, LTBP3, TGFB1, TGFBR1, THPO, VEGFC

GO term: positive regulation of stem cell proliferation
Any process that activates or increases the frequency, rate or extent of stem cell proliferation.
Identifier: GO:2000648
Parent terms: is a positive regulation of cell population proliferation; is a regulation of stem cell proliferation
Regulates: positively regulates stem cell proliferation
Child terms with annotated genes: positive regulation of hematopoietic stem cell proliferation (2); positive regulation of mesenchymal stem cell proliferation (6)
